# positive regulation of glutamate receptor signaling pathway

Organism: Macaca mulatta
Source: Gene Ontology annotations
Aspect: biological process
Evidence codes: IEA electronic annotation

Any process that activates or increases the frequency, rate or extent of glutamate receptor signaling pathway.

Genes annotated directly: involved in, IEA (6):
- FOLH1 (folate hydrolase 1)
- EPHB2 (EPH receptor B2)
- PRNP (prion protein)
- ADRB2 (adrenoceptor beta 2)
- NECAB2 (N-terminal EF-hand calcium binding protein 2)
- SHANK3 (SH3 and multiple ankyrin repeat domains 3)

Identifier: GO:1900451
Synonyms: activation of glutamate signaling pathway; activation of glutamate signalling pathway; positive regulation of glutamate signaling pathway; positive regulation of glutamate signalling pathway; up regulation of glutamate receptor signaling pathway; up regulation of glutamate signaling pathway
Parent terms: is a positive regulation of signal transduction; is a regulation of glutamate receptor signaling pathway
Regulates: positively regulates glutamate receptor signaling pathway
